Organism: Caenorhabditis elegans
Source: WormEnrichr library Coexpression Predicted GO Biological Process 2018
Set type: genes predicted for the term from their co-expression with genes already linked to it

Genes (141):
aagr-1, acl-12, aex-1, aman-3, asb-2, asg-2, asp-5, avr-15, B0303.11, bas-1, C01B10.3, C18B2.4, C18B2.5, C26B9.5, C31H5.6, cal-5, cat-4, catp-3, catp-7, ccch-1, cdr-2, ceh-18, cex-2, clc-1, cpz-2,
cri-2, ctl-2, ctsa-1.2, ctsa-2, ctsa-3.1, cyp-33C7, D2030.2, dlk-1, dpy-31, ets-4, ets-9, F02D8.4, F26A3.4, F35C8.5, F47E1.2, F56F10.1, fat-2, fat-6, fbl-1, flr-1, fos-1, fshr-1, gba-1, gcp-2.1, glna-2,
got-1.2, gpd-2, gpd-3, grd-5, hlh-11, ipp-5, jun-1, K07E1.1, K07E3.4, kgb-1, kin-29, klf-1, lfe-2, lgmn-1, mak-1, mans-2, mca-2, mdl-1, mec-5, mef-2, mlc-1, mxl-3, ncr-1, nekl-2, nekl-3,
nhr-8, nkb-3, nlp-40, nspg-6, osm-11, pat-12, pbo-4, pcp-1, pept-3, pfn-2, pgp-3, pmt-1, pqm-1, prk-1, ptr-20, ptr-23, pxl-1, R07E3.1, R07E3.4, R09F10.1, R102.4, R11F4.1, ras-1, rfip-1, saeg-1,
scpl-1, sesn-1, skr-3, slc-17.4, slc-17.6, slc-36.2, sma-10, sma-4, sma-5, snf-3, sod-4, srdh-1, srp-6, sulp-7, swt-1, syx-2, tax-6, tdo-2, tni-4, trak-1, ttm-2, unc-43, vamp-8, vglu-2, vha-12,
vha-16, vha-20, vha-4, vha-5, vhp-1, Y105C5A.24, Y32F6A.4, Y32F6A.5, Y32F6B.1, Y38F1A.8, Y47G6A.19, Y4C6B.2, Y51A2D.13, Y70G10A.3, zipt-13, zipt-2.1

Gene list: carbohydrate transport (GO:0008643)
